Aneurysmal disease
Homo sapiens, DisGeNET, all sources

UMLS: C4020848
Class: Disease or Syndrome

Score below 0.1, mostly text-mined (14):
IL6, SMAD2, AGT, ARG1, BGN, CDKN2B, SMAD3, MMP2, MMP3, MMP9, NOS3, PRDX1, SERPINE1, SERPINA1
